# PD232240

Organism: Homo sapiens
Source: Probes & Drugs

Targets (10):
- CRHBP (corticotropin releasing hormone binding protein): biochemical pActivity 5.23
- CRHR2 (corticotropin releasing hormone receptor 2): biochemical pActivity 5.23
- AMPC: biochemical pActivity 4.65
- MAPK1 (mitogen-activated protein kinase 1): biochemical pActivity 4.55
- MEN1 (menin 1): biochemical pActivity 4.6
- KMT2A (lysine methyltransferase 2A): biochemical pActivity 4.4
- MAPT (microtubule associated protein tau): biochemical pActivity 5.45
- POLB (DNA polymerase beta): biochemical pActivity 4.4
- HTT (huntingtin): biochemical pActivity 6.1
- THRB (thyroid hormone receptor beta): biochemical pActivity 4.05
